# H3K4me3_mammary epithelial cell_hg19_2

Organism: Homo sapiens
Source: Harmonizome dataset ENCODE Histone Modification Site Profiles
Set type: histone modification site profile
Association: gene-histone modification site profile associations by modification of histone near gene in cell line
Measurement: histone DNA-binding by ChIP-seq

Genes (2161):
A4GALT, AAAS, AACS, AADAT, AAGAB, AAK1, AAMDC, AAMP, AANAT, AAR2, AARD, AARS1, AARS2, AARSD1, AASDH, AASDHPPT, AASS, AATF, ABAT, ABCA1, ABCA11P, ABCA12, ABCA17P, ABCA2, ABCA3,
ABCA5, ABCA7, ABCB10, ABCB6, ABCB7, ABCB8, ABCB9, ABCC1, ABCC10, ABCC13, ABCC3, ABCC4, ABCC5, ABCC6P1, ABCC8, ABCD1, ABCD2, ABCD3, ABCD4, ABCE1, ABCF2, ABCF3, ABCG2, ABCG4, ABHD1,
ABHD10, ABHD11, ABHD12, ABHD12B, ABHD13, ABHD14A, ABHD14A-ACY1, ABHD14B, ABHD15, ABHD17A, ABHD17B, ABHD17C, ABHD18, ABHD2, ABHD3, ABHD4, ABHD5, ABHD6, ABHD8, ABI1, ABI2, ABL1, ABL2, ABLIM1, ABLIM2,
ABLIM3, ABO, ABRACL, ABT1, ABTB1, ABTB2, ABTB3, ACAA1, ACAA2, ACACA, ACAD10, ACAD11, ACAD8, ACAD9, ACADL, ACADM, ACADS, ACADSB, ACADVL, ACAN, ACAP2, ACAP3, ACAT1, ACAT2, ACBD3,
ACBD4, ACBD5, ACBD6, ACBD7, ACCS, ACD, ACE, ACER2, ACER3, ACHE, ACIN1, ACKR3, ACLY, ACO1, ACO2, ACOT1, ACOT13, ACOT2, ACOT4, ACOT7, ACOT8, ACOT9, ACOX1, ACOX3, ACOXL,
ACP1, ACP2, ACP5, ACP6, ACSF2, ACSF3, ACSL1, ACSL3, ACSL4, ACSL6, ACSM3, ACSS1, ACSS2, ACTA2, ACTB, ACTC1, ACTG1, ACTL10, ACTL6A, ACTMAP, ACTN1, ACTN2, ACTN3, ACTN4, ACTR10,
ACTR1A, ACTR1B, ACTR2, ACTR3, ACTR3B, ACTR3C, ACTR5, ACTR6, ACTR8, ACTRT3, ACVR1, ACVR1B, ACVR1C, ACVR2A, ACVR2B, ACVRL1, ACY1, ACY3, ACYP1, ACYP2, ADA, ADAM10, ADAM11, ADAM12, ADAM15,
ADAM17, ADAM19, ADAM22, ADAM23, ADAM32, ADAM8, ADAM9, ADAMTS1, ADAMTS12, ADAMTS14, ADAMTS15, ADAMTS17, ADAMTS19, ADAMTS3, ADAMTS5, ADAMTS6, ADAMTS7, ADAMTS8, ADAMTS9, ADAMTS9-AS2, ADAMTSL1, ADAMTSL3, ADAMTSL4, ADAMTSL5, ADAP1,
ADAP2, ADAR, ADARB1, ADARB2, ADAT1, ADAT2, ADAT3, ADCK1, ADCK2, ADCK5, ADCY1, ADCY3, ADCY4, ADCY5, ADCY6, ADCY8, ADCY9, ADD1, ADD2, ADD3, ADGB, ADGRA2, ADGRA3, ADGRB2, ADGRB3,
ADGRD2, ADGRE2, ADGRE5, ADGRF1, ADGRF2P, ADGRF3, ADGRF4, ADGRG1, ADGRG2, ADGRG6, ADGRL1, ADGRL2, ADGRV1, ADH5, ADHFE1, ADI1, ADIPOR1, ADIPOR2, ADIRF, ADISSP, ADK, ADM, ADM2, ADNP, ADNP2,
ADO, ADORA1, ADORA2A-AS1, ADORA2B, ADPGK, ADPRH, ADPRM, ADPRS, ADRA1A, ADRA1B, ADRA1D, ADRA2A, ADRA2B, ADRB1, ADRB2, ADRM1, ADSL, ADSS1, ADSS2, AEBP2, AEN, AFAP1, AFAP1L1, AFAP1L2, AFF1,
AFF2, AFF4, AFG3L1P, AFG3L2, AFMID, AFTPH, AGA, AGAP1, AGAP11, AGAP3, AGBL2, AGBL3, AGBL4, AGBL5, AGFG1, AGFG2, AGGF1, AGK, AGL, AGMAT, AGO1, AGO2, AGO3, AGO4, AGPAT1,
AGPAT2, AGPAT3, AGPAT4, AGPAT5, AGPS, AGRN, AGTPBP1, AGTRAP, AHCTF1, AHCY, AHCYL1, AHCYL2, AHDC1, AHI1, AHNAK, AHNAK2, AHR, AHSA1, AHSA2P, AIDA, AIF1L, AIFM1, AIFM2, AIFM3, AIG1,
AIMP1, AIMP2, AIP, AIRIM, AJAP1, AJM1, AJUBA, AK1, AK2, AK3, AK4, AK5, AK7, AK8, AK9, AKAP1, AKAP10, AKAP11, AKAP12, AKAP13, AKAP5, AKAP7, AKAP8, AKAP8L, AKAP9,
AKIP1, AKIRIN1, AKIRIN2, AKR1A1, AKR1B1, AKR1B15, AKR1C1, AKR1E2, AKR7A2, AKR7A3, AKR7L, AKT1, AKT1S1, AKT2, AKTIP, ALAD, ALAS1, ALCAM, ALDH16A1, ALDH18A1, ALDH1A2, ALDH1A3, ALDH1B1, ALDH1L1, ALDH1L2,
ALDH2, ALDH3A2, ALDH3B1, ALDH4A1, ALDH5A1, ALDH6A1, ALDH7A1, ALDH9A1, ALDOA, ALDOC, ALG1, ALG10, ALG10B, ALG11, ALG12, ALG13, ALG14, ALG2, ALG3, ALG5, ALG6, ALG8, ALG9, ALK, ALKBH1,
ALKBH2, ALKBH3, ALKBH4, ALKBH5, ALKBH6, ALKBH7, ALKBH8, ALMS1, ALOX12, ALOX12P2, ALOX15, ALOX15B, ALOX15P1, ALOX5, ALOXE3, ALPK1, ALPL, ALS2, ALS2CL, ALX1, ALX4, ALYREF, AMACR, AMBRA1, AMD1,
AMDHD1, AMDHD2, AMER1, AMER2, AMER3, AMFR, AMIGO1, AMIGO2, AMIGO3, AMMECR1L, AMN, AMN1, AMOT, AMOTL1, AMOTL2, AMPD2, AMPD3, AMPH, AMZ1, AMZ2, AMZ2P1, ANAPC1, ANAPC10, ANAPC11, ANAPC13,
ANAPC15, ANAPC16, ANAPC2, ANAPC4, ANAPC5, ANAPC7, ANG, ANGEL1, ANGEL2, ANGPT1, ANGPTL4, ANGPTL5, ANK1, ANK2, ANK3, ANKAR, ANKDD1A, ANKEF1, ANKFY1, ANKH, ANKHD1, ANKHD1-EIF4EBP3, ANKIB1, ANKK1, ANKLE1,
ANKLE2, ANKMY1, ANKMY2, ANKRA2, ANKRD10, ANKRD11, ANKRD12, ANKRD13A, ANKRD13B, ANKRD13C, ANKRD13D, ANKRD16, ANKRD17, ANKRD18A, ANKRD18B, ANKRD18DP, ANKRD19P, ANKRD2, ANKRD20A11P, ANKRD20A2P, ANKRD20A3P, ANKRD20A4P, ANKRD20A5P, ANKRD20A8P, ANKRD22,
ANKRD24, ANKRD26, ANKRD27, ANKRD28, ANKRD29, ANKRD30BL, ANKRD31, ANKRD33B, ANKRD34A, ANKRD34B, ANKRD35, ANKRD36, ANKRD36B, ANKRD36BP2, ANKRD37, ANKRD39, ANKRD40, ANKRD42, ANKRD44, ANKRD45, ANKRD46, ANKRD49, ANKRD50, ANKRD52, ANKRD53,
ANKRD54, ANKRD6, ANKRD63, ANKRD65, ANKRD9, ANKS1A, ANKS1B, ANKS3, ANKS6, ANKZF1, ANLN, ANO1, ANO10, ANO2, ANO5, ANO6, ANO8, ANO9, ANOS1, ANP32A, ANP32B, ANP32E, ANTXR1, ANTXR2, ANXA1,
ANXA11, ANXA2, ANXA2R, ANXA3, ANXA4, ANXA5, ANXA6, ANXA7, ANXA8L1, AOPEP, AOX1, AP1AR, AP1B1, AP1G1, AP1G2, AP1M1, AP1M2, AP1S1, AP1S2, AP1S3, AP2A1, AP2A2, AP2B1, AP2M1, AP2S1,
AP3B1, AP3B2, AP3D1, AP3M1, AP3M2, AP3S1, AP3S2, AP4B1, AP4E1, AP4M1, AP4S1, AP5M1, AP5S1, AP5Z1, APAF1, APBA1, APBA3, APBB1, APBB2, APBB3, APC, APCDD1, APCDD1L, APEH, APEX1,
APEX2, APH1A, APH1B, API5, APIP, APLF, APLN, APLP1, APLP2, APMAP, APOA1, APOBEC3B, APOBEC3C, APOBEC3D, APOBEC3F, APOBEC3G, APOBEC3H, APOC1, APOE, APOL1, APOL2, APOL6, APOLD1, APOM, APOO,
APOOL, APP, APPBP2, APPL1, APPL2, APRT, APTX, AQP11, AQP3, AQP4-AS1, AQR, ARAF, ARAP1, ARAP2, ARAP3, ARC, ARCN1, AREG, AREL1, ARF1, ARF3, ARF4, ARF5, ARF6, ARFGAP1,
ARFGAP2, ARFGAP3, ARFGEF1, ARFGEF2, ARFGEF3, ARFIP1, ARFIP2, ARFRP1, ARG2, ARGLU1, ARHGAP1, ARHGAP10, ARHGAP11A, ARHGAP11B, ARHGAP12, ARHGAP17, ARHGAP18, ARHGAP19, ARHGAP19-SLIT1, ARHGAP20, ARHGAP21, ARHGAP22, ARHGAP23, ARHGAP24, ARHGAP26,
ARHGAP27, ARHGAP29, ARHGAP31, ARHGAP32, ARHGAP33, ARHGAP4, ARHGAP40, ARHGAP42, ARHGAP44, ARHGAP5, ARHGAP5-AS1, ARHGAP8, ARHGDIA, ARHGDIB, ARHGEF1, ARHGEF10, ARHGEF10L, ARHGEF11, ARHGEF12, ARHGEF16, ARHGEF17, ARHGEF18, ARHGEF19, ARHGEF2, ARHGEF25,
ARHGEF26, ARHGEF26-AS1, ARHGEF28, ARHGEF3, ARHGEF37, ARHGEF38, ARHGEF39, ARHGEF40, ARHGEF5, ARHGEF7, ARHGEF9, ARID1A, ARID1B, ARID2, ARID3A, ARID3B, ARID3C, ARID4A, ARID4B, ARID5A, ARID5B, ARIH1, ARIH2, ARIH2OS, ARK2N,
ARL1, ARL10, ARL13B, ARL14EP, ARL15, ARL16, ARL17A, ARL2, ARL2-SNX15, ARL2BP, ARL3, ARL4A, ARL4C, ARL4D, ARL5A, ARL5B, ARL5C, ARL6, ARL6IP1, ARL6IP4, ARL6IP5, ARL6IP6, ARL8A, ARL8B, ARL9,
ARMC1, ARMC10, ARMC2, ARMC3, ARMC5, ARMC6, ARMC7, ARMC8, ARMC9, ARMCX1, ARMCX2, ARMCX3, ARMCX4, ARMCX5, ARMCX5-GPRASP2, ARMCX6, ARMH1, ARMH3, ARMH4, ARNT, ARNT2, ARPC1A, ARPC1B, ARPC2, ARPC3,
ARPC4, ARPC4-TTLL3, ARPC5, ARPC5L, ARPIN, ARPIN-AP3S2, ARPP19, ARRB1, ARRB2, ARRDC1, ARRDC1-AS1, ARRDC2, ARRDC3, ARRDC4, ARSA, ARSB, ARSD, ARSI, ARSJ, ARSK, ART5, ARTN, ARV1, ARVCF, ARX,
AS3MT, ASAH1, ASAH2B, ASAP1, ASAP2, ASAP3, ASB1, ASB13, ASB16-AS1, ASB3, ASB6, ASB7, ASB8, ASB9, ASCC1, ASCC2, ASCC3, ASCL1, ASCL2, ASF1A, ASF1B, ASGR1, ASH1L, ASH2L, ASIC1,
ASL, ASNS, ASNSD1, ASPH, ASPHD1, ASPHD2, ASPM, ASPSCR1, ASRGL1, ASS1, ASTE1, ASTN1, ASTN2, ASXL1, ASXL2, ASXL3, ATAD1, ATAD2, ATAD2B, ATAD3A, ATAD3B, ATAD5, ATE1, ATF1, ATF2,
ATF3, ATF4, ATF5, ATF6, ATF6B, ATF7, ATF7IP, ATF7IP2, ATG10, ATG101, ATG12, ATG13, ATG14, ATG16L1, ATG16L2, ATG2A, ATG2B, ATG3, ATG4A, ATG4B, ATG4C, ATG4D, ATG5, ATG7, ATG9A,
ATIC, ATL1, ATL2, ATL3, ATM, ATMIN, ATN1, ATOH1, ATOH7, ATOH8, ATOX1, ATP10D, ATP11A, ATP11B, ATP12A, ATP13A1, ATP13A2, ATP1A1, ATP1A1-AS1, ATP1A3, ATP1B1, ATP1B2, ATP1B3, ATP2A1, ATP2A2,
ATP2A3, ATP2B4, ATP2C1, ATP2C2, ATP5F1A, ATP5F1B, ATP5F1C, ATP5F1D, ATP5F1E, ATP5IF1, ATP5MC1, ATP5MC2, ATP5MC3, ATP5ME, ATP5MF, ATP5MF-PTCD1, ATP5MG, ATP5MJ, ATP5PB, ATP5PD, ATP5PF, ATP5PO, ATP6AP1, ATP6AP2, ATP6V0A1,
ATP6V0A2, ATP6V0B, ATP6V0C, ATP6V0CP3, ATP6V0D1, ATP6V0D2, ATP6V0E1, ATP6V0E2, ATP6V1A, ATP6V1B2, ATP6V1C1, ATP6V1C2, ATP6V1D, ATP6V1E1, ATP6V1F, ATP6V1G1, ATP6V1G2, ATP6V1H, ATP7A, ATP7B, ATP8A1, ATP8A2, ATP8B1, ATP8B2, ATP8B3,
ATP9A, ATP9B, ATPAF1, ATPAF2, ATR, ATRAID, ATRIP, ATRN, ATRNL1, ATRX, ATXN1, ATXN10, ATXN1L, ATXN2, ATXN2L, ATXN3, ATXN7, ATXN7L1, ATXN7L2, ATXN7L3, ATXN7L3B, AUH, AUNIP, AUP1, AURKA,
AURKAIP1, AURKB, AUTS2, AVEN, AVL9, AVPI1, AVPR1B, AXDND1, AXIN1, AXIN2, AXL, AZI2, AZIN1, AZIN2, B2M, B3GALNT1, B3GALNT2, B3GALT2, B3GALT4, B3GALT6, B3GAT1, B3GAT2, B3GAT3, B3GLCT, B3GNT1,
B3GNT2, B3GNT3, B3GNT4, B3GNT5, B3GNT7, B3GNT8, B3GNT9, B4GALNT1, B4GALNT2, B4GALNT3, B4GALNT4, B4GALT1, B4GALT2, B4GALT3, B4GALT4, B4GALT5, B4GALT6, B4GALT7, B9D1, B9D2, BAALC, BAALC-AS2, BABAM1, BABAM2, BACC1,
BACE1, BACE2, BACH2, BAD, BAG1, BAG2, BAG3, BAG4, BAG5, BAHCC1, BAHD1, BAIAP2, BAIAP2L1, BAIAP3, BAK1, BAMBI, BANF1, BANF2, BANK1, BANP, BAP1, BARD1, BARHL1, BARHL2, BARX1,
BARX2, BASP1, BATF2, BATF3, BAX, BAZ1A, BAZ1B, BAZ2A, BAZ2B, BBC3, BBIP1, BBLN, BBOF1, BBOX1, BBS1, BBS10, BBS12, BBS2, BBS4, BBS5, BBS7, BBS9, BBX, BCAM, BCAP29,
BCAP31, BCAR1, BCAR3, BCAS2, BCAS3, BCAS4, BCAT1, BCAT2, BCCIP, BCDIN3D, BCHE, BCKDHA, BCKDHB, BCKDK, BCL10, BCL11A, BCL11B, BCL2, BCL2L1, BCL2L10, BCL2L11, BCL2L12, BCL2L13, BCL2L2, BCL2L2-PABPN1,
BCL3, BCL6, BCL6B, BCL7A, BCL7B, BCL7C, BCL9L, BCLAF1, BCO1, BCO2, BCOR, BCR, BCRP2, BCS1L, BDH2, BDKRB2, BDNF, BDNF-AS, BDP1, BEAN1, BECN1, BEGAIN, BEND3, BEND4, BEND5,
BEND6, BEST4, BET1, BET1L, BEX2, BEX4, BEX5, BFAR, BFSP1, BGN, BHLHA15, BHLHE22, BHLHE40, BHLHE41, BHMT2, BICC1, BICD1, BICD2, BICDL1, BICDL2, BID, BIK, BIN1, BIN3, BIRC2,
BIRC3, BIRC5, BIRC6, BIVM, BKGD, BLCAP, BLM, BLMH, BLNK, BLOC1S1, BLOC1S1-RDH5, BLOC1S2, BLOC1S3, BLOC1S4, BLOC1S5, BLOC1S5-TXNDC5, BLOC1S6, BLVRA, BLVRB, BLZF1, BMAL1, BMAL2, BMERB1, BMF, BMI1,
BMP1, BMP2, BMP2K, BMP4, BMP6, BMP7, BMP8A, BMP8B, BMPER, BMPR1A, BMPR1B, BMPR2, BMS1, BMS1P1, BMS1P4, BNC1, BNC2, BNIP1, BNIP2, BNIP3, BNIP3L, BOC, BOD1, BOD1L1, BOK,
BOK-AS1, BOLA1, BOLA3, BOLA3-DT, BOP1, BORA, BORCS6, BORCS7, BORCS7-ASMT, BPGM, BPHL, BPNT1, BPTF, BRAF, BRAP, BRAT1, BRCA1, BRCA2, BRCC3, BRD3, BRD4, BRD7, BRD8, BRD9, BRF1,
BRF2, BRI3, BRI3BP, BRINP1, BRINP2, BRINP3, BRIP1, BRIX1, BRK1, BRME1, BRMS1, BRMS1L, BROX, BRPF1, BRPF3, BRSK2, BRWD1, BRWD1-AS1, BRWD3, BSCL2, BSDC1, BSG, BSN, BSN-DT, BSPRY,
BST1, BST2, BTAF1, BTBD1, BTBD10, BTBD2, BTBD3, BTBD6, BTBD7, BTBD8, BTBD9, BTC, BTD, BTF3, BTF3L4, BTG1, BTG2, BTG3, BTG4, BTN1A1, BTN2A1, BTN2A2, BTN2A3P, BTN3A1, BTN3A2,
BTN3A3, BTRC, BUB1, BUB1B, BUB3, BUD13, BUD31, BYSL, BZW1, BZW2, C10orf67, C10orf88, C10orf95, C11orf24, C11ORF48, C11orf52, C11orf58, C11orf65, C11orf68, C11orf71, C11orf87, C11orf91, C11orf96, C12orf42, C12orf43,
C12orf56, C12orf57, C12orf60, C12orf75, C14orf119, C14orf132, C14orf39, C14orf93, C15orf40, C15orf61, C15orf62, C16orf46, C16orf86, C16orf95, C17orf100, C17orf58, C17orf75, C18ORF21, C18orf32, C18orf54, C19orf12, C19orf25, C19orf33, C19orf44, C19orf47,
C19orf48P, C19orf53, C19orf73, C1D, C1GALT1, C1GALT1C1, C1orf115, C1orf116, C1orf122, C1orf159, C1orf174, C1orf198, C1orf21, C1orf210, C1orf216, C1orf220, C1orf35, C1orf50, C1orf52, C1orf53, C1orf56, C1orf74, C1QBP, C1QL1, C1QL2,
C1QL3, C1QL4, C1QTNF1, C1QTNF2, C1QTNF4, C1QTNF6, C1R, C1RL, C1RL-AS1, C1S, C20orf144, C20orf96, C21orf58, C21orf91, C22orf23, C22orf39, C22orf46P, C2CD2, C2CD2L, C2CD3, C2CD4A, C2CD4B, C2CD4C, C2CD4D, C2CD5,
C2orf15, C2orf42, C2orf68, C2orf69, C2orf72, C2orf76, C3, C3orf18, C3orf36, C3orf38, C3orf52, C3orf62, C3orf70, C3orf80, C4orf33, C4orf36, C4orf46, C5orf15, C5orf22, C5orf24, C5orf34, C5orf52, C5orf63, C6orf120, C6orf132,
C6orf141, C6orf52, C6orf62, C6orf89, C7orf25, C7orf57, C8G, C8orf33, C8orf34, C8orf44, C8orf44-SGK3, C8orf48, C8orf58, C8orf76, C8orf82, C9orf163, C9orf40, C9orf43, C9orf50, C9orf72, C9orf78, C9orf85, CA10, CA11, CA12,
CA13, CA2, CA4, CA5B, CA5BP1, CA7, CA8, CA9, CAAP1, CAB39, CAB39L, CABCOCO1, CABIN1, CABLES1, CABLES2, CABP1, CABYR, CACFD1, CACHD1, CACNA1A, CACNA1C, CACNA1D, CACNA1E, CACNA1G, CACNA1S,
CACNA2D1, CACNA2D3, CACNB1, CACNB3, CACNB4, CACNG4, CACTIN, CACTIN-AS1, CACUL1, CACYBP, CAD, CADM1, CADM2, CADM4, CADPS, CADPS2, CAGE1, CAHM, CALB1, CALB2, CALCB, CALCOCO1, CALCOCO2, CALCRL, CALD1,
CALHM2, CALM1, CALM2, CALM3, CALML3, CALR, CALR3, CALU, CALY, CAMK1, CAMK1D, CAMK2B, CAMK2D, CAMK2G, CAMK2N1, CAMK2N2, CAMK4, CAMKK1, CAMKK2, CAMKMT, CAMKV, CAMLG, CAMSAP1, CAMSAP2, CAMSAP3,
CAMTA1, CAMTA2, CAND1, CAND2, CANT1, CANX, CAP1, CAP2, CAPG, CAPN1, CAPN10, CAPN15, CAPN2, CAPN5, CAPN7, CAPNS1, CAPRIN1, CAPRIN2, CAPS2, CAPZA1, CAPZA2, CAPZB, CARD10, CARD11, CARD16,
CARD17P, CARD19, CARD6, CARD8, CARF, CARHSP1, CARINH, CARM1, CARNMT1, CARS1, CARS2, CASC15, CASC2, CASC3, CASD1, CASK, CASKIN1, CASKIN2, CASP1, CASP10, CASP14, CASP2, CASP3, CASP4, CASP6,
CASP7, CASP8, CASP8AP2, CASP9, CASR, CAST, CASZ1, CAT, CATIP, CATSPER2P1, CATSPERD, CATSPERE, CATSPERG, CATSPERT, CAV1, CAV2, CBARP, CBFA2T2, CBFB, CBL, CBLB, CBLC, CBLL1, CBLN1, CBLN3,
CBR1, CBR3, CBR4, CBS, CBX1, CBX2, CBX3, CBX3P2, CBX4, CBX5, CBX6, CBX7, CBX8, CBY1, CC2D1A, CC2D1B, CC2D2A, CC2D2B, CCAR1, CCAR2, CCBE1, CCDC102A, CCDC102B, CCDC106, CCDC107,
CCDC110, CCDC112, CCDC117, CCDC12, CCDC120, CCDC121, CCDC122, CCDC124, CCDC126, CCDC127, CCDC13, CCDC134, CCDC136, CCDC137, CCDC138, CCDC14, CCDC142, CCDC144CP, CCDC146, CCDC148, CCDC15, CCDC150, CCDC152, CCDC157, CCDC159,
CCDC160, CCDC163, CCDC167, CCDC169, CCDC169-SOHLH2, CCDC170, CCDC171, CCDC174, CCDC178, CCDC18, CCDC180, CCDC181, CCDC184, CCDC185, CCDC186, CCDC22, CCDC24, CCDC25, CCDC28A, CCDC28B, CCDC3, CCDC32, CCDC34, CCDC38, CCDC39,
CCDC40, CCDC42, CCDC43, CCDC47, CCDC50, CCDC51, CCDC57, CCDC59, CCDC6, CCDC61, CCDC62, CCDC63, CCDC66, CCDC68, CCDC69, CCDC7, CCDC71, CCDC71L, CCDC73, CCDC74A, CCDC74B, CCDC77, CCDC78, CCDC8, CCDC80,
CCDC82, CCDC83, CCDC85A, CCDC85B, CCDC85C, CCDC86, CCDC87, CCDC88A, CCDC88C, CCDC9, CCDC90B, CCDC92, CCDC93, CCDC97, CCDC9B, CCKBR, CCM2, CCNA1, CCNA2, CCNB1, CCNB1IP1, CCNB2, CCNC, CCND1, CCND2,
CCND3, CCNDBP1, CCNE1, CCNE2, CCNF, CCNG1, CCNG2, CCNH, CCNI, CCNI2, CCNJ, CCNJL, CCNK, CCNL1, CCNL2, CCNO, CCNT1, CCNT2, CCNYL1, CCP110, CCPG1, CCR10, CCS, CCSAP, CCSER1,
CCSER2, CCT2, CCT3, CCT4, CCT5, CCT6A, CCT6A2P, CCT6A3P, CCT6B, CCT7, CCT8, CCZ1, CCZ1B, CD109, CD14, CD151, CD160, CD164, CD164L2, CD1D, CD200, CD24, CD274, CD276, CD2AP,
CD2BP2, CD302, CD320, CD34, CD38, CD40, CD44, CD46, CD47, CD55, CD58, CD59, CD63, CD68, CD70, CD72, CD74, CD81, CD82, CD83, CD8A, CD9, CD99L2, CDA, CDADC1,
CDAN1, CDC123, CDC14A, CDC14B, CDC16, CDC20, CDC20B, CDC23, CDC25A, CDC25B, CDC25C, CDC26, CDC27, CDC34, CDC37, CDC37L1, CDC40, CDC42, CDC42BPA, CDC42BPB, CDC42BPG, CDC42EP1, CDC42EP2, CDC42EP3, CDC42EP4,
CDC42EP5, CDC42SE1, CDC42SE2, CDC45, CDC5L, CDC6, CDC7, CDC73, CDCA2, CDCA3, CDCA4, CDCA5, CDCA7, CDCA7L, CDCA8, CDCP1, CDH1, CDH10, CDH11, CDH12, CDH13, CDH15, CDH18, CDH2, CDH24,
CDH3, CDH4, CDH8, CDHR1, CDHR2, CDIN1, CDIP1, CDIPT, CDK1, CDK10, CDK11A, CDK11B, CDK12, CDK13, CDK16, CDK17, CDK18, CDK19, CDK2, CDK20, CDK2AP1, CDK2AP2, CDK4, CDK5, CDK5R1,
CDK5R2, CDK5RAP1, CDK5RAP2, CDK5RAP3, CDK6, CDK7, CDK8, CDK9, CDKAL1, CDKL1, CDKL2, CDKL3, CDKL5, CDKN1A, CDKN1B, CDKN1C, CDKN2A, CDKN2A-AS1, CDKN2AIP, CDKN2B, CDKN2B-AS1, CDKN2C, CDKN2D, CDKN3, CDNF,
CDO1, CDON, CDPF1, CDR2, CDR2L, CDRT15P3, CDS1, CDS2, CDT1, CDV3, CDX2, CDYL2, CEACAM1, CEACAM5, CEBPA, CEBPB, CEBPD, CEBPG, CEBPZ, CECR2, CECR7, CELF1, CELF4, CELF5, CELF6,
CELSR1, CELSR2, CELSR3, CEMIP, CEMP1, CENATAC, CENPA, CENPB, CENPBD1P, CENPC, CENPE, CENPF, CENPH, CENPI, CENPK, CENPL, CENPM, CENPN, CENPO, CENPP, CENPQ, CENPS, CENPS-CORT, CENPT, CENPU,
CENPV, CENPW, CEP104, CEP112, CEP120, CEP126, CEP131, CEP135, CEP15, CEP152, CEP162, CEP164, CFAP119, CFAP161, CFAP184, CFAP206, CFAP20DC, CFAP210, CFAP263, CFAP276, CFAP298, CFAP299, CFAP300, CFAP410, CFAP418,
CFAP65, CFAP68, CFAP77, CFAP90, CFAP97D1, CHCT1, CHLSN, CIMIP2C, CIMIP5, CIMIP6, CIROZ, CLBA1, CLMB, COA8, COQ8A, COQ8B, COXFA4L3, CPAP, CPLANE1, CRYBG1, CRYBG2, CSTPP1, CYBC1, CYREN, CZIB,
DCPH1, DEMA1, DEPP1, DEUP1, DGLUCY, DIPK2A, DMAC2, DMAC2L, DNAAF19, DNAAF8, DNAAF9, DNAI7, DOCK8-AS1, DORIP1, DRC2, ECRG4, EMSY, EPCIP-AS1, EPOP, ERG28, FAAP100, FAAP24, FAM120A2P, FAM174C, FAM241A,
FAM241B, FERRY3, FIMP1, FIRRM, FMC1, FNDC11, FSAF1, GATD3, GET3, GOLM2, GON7, GPAT3, GPAT4, GPRASP3, GRK2, GRK3, HAPSTR1, HDHD5-AS1, HDIP1, HIKESHI, HPF1, HROB, IFTAP, IHO1, ILRUN,
INAVA, INSYN1, INTS13, INTS15, IRX2-DT, JHY, KASH5, KCNJ5-AS1, KICS2, KNL1, KYAT1, KYAT3, LIAT1, LINC01621, LINC02693, LINC02872, LINC02875, LINC02897, LINC02908, LINC03040, LINC03042, LTAP1, MACIR, MAIP1, MAPDA,
MCUB, MEIOC, METTL26, MICOS13, MIR1915HG, MIR646HG, MISO1, MIX23, MOSMO, MRNIP, MTNAP1, MTRES1, MTRFR, MYG1, NAXD, NAXE, NCBP3, NDUFAF8, NICOL1, NKAPD1, NOCT, NOPCHAP1, ODAD1, ODAD2, ODAD3,
ODAPH, ODR4, PALM2AKAP2, PAXX, PCOTH, PEX39, PGCKA1, PGGHG, PHAF1, PIERCE1, POLR1G, POPDC1, POPDC1-AS1, PRMT2IP, PRXL2C, QNG1, QTGAL, RAB5IF, RBIS, REX1BD, RIMOC1, RIOX1, RLIG1, RMC1, RMP64,
RNF32-DT, RPP38-DT, RTL10, RTRAF, RUSF1, S1PR3, SAMTOR, SELENOH, SGF29, SHFL, SHLD1, SLF1, SLIRP-OT1, SMIM29, SNHG28, SNHG32, SPACA9, SPINDOC, SPMAP1, SPMIP4, SPMIP5, SPOUT1, SPRING1, STMP1, STUM,
SVBP, TEDC1, TEDC2, TIMM29, TLE5, TMEM121B, TMEM132E-DT, TMEM250, TMEM266, TMEM267, TMEM268, TOP6BL, TRAPPC14, TRIR, TRMO, TSLIG2, TWNK, UQCC4, UQCC6, VMA22, VPS35L, VPS50, VSIR, VXN, WASHC3,
WDCP, XTBD1, YJU2, YJU2B, YWHAH-AS1, ZFTA, ZNF22-AS1, ZNG1A, ZNG1B, ZNG1C, ZNG1E
